# Blast cell:Bone Marrow

Organism: Homo sapiens
Source: Enrichr library CellMarker Augmented 2021
Set type: marker genes of a cell type
Resource: http://biocc.hrbmu.edu.cn/CellMarker/

Genes (100):
- A2M (alpha-2-macroglobulin)
- ACE (angiotensin I converting enzyme)
- ACVRL1 (activin A receptor like type 1)
- ADCY4 (adenylate cyclase 4)
- ADGRL4 (adhesion G protein-coupled receptor L4)
- ALDH1A1 (aldehyde dehydrogenase 1 family member A1)
- ANPEP (alanyl aminopeptidase, membrane)
- APOL3 (apolipoprotein L3)
- ARHGEF15 (Rho guanine nucleotide exchange factor 15)
- C1QA (complement C1q A chain)
- C1QB (complement C1q B chain)
- C1QC (complement C1q C chain)
- C3AR1 (complement C3a receptor 1)
- CALCRL (calcitonin receptor like receptor)
- CCL14 (C-C motif chemokine ligand 14)
- CD14 (CD14 molecule)
- CD163 (CD163 molecule)
- CD34 (CD34 molecule)
- CD36 (CD36 molecule (CD36 blood group))
- CD68 (CD68 molecule)
- CD93 (CD93 molecule)
- CDH5 (cadherin 5)
- CFH (complement factor H)
- CLEC10A (C-type lectin domain containing 10A)
- CLEC14A (C-type lectin domain containing 14A)
- CLEC1A (C-type lectin domain family 1 member A)
- CLEC3B (C-type lectin domain family 3 member B)
- CMKLR1 (chemerin chemokine-like receptor 1)
- CPA3 (carboxypeptidase A3)
- CPQ (carboxypeptidase Q)
- CSF1R (colony stimulating factor 1 receptor)
- CSF2RB (colony stimulating factor 2 receptor subunit beta)
- CYP27A1 (cytochrome P450 family 27 subfamily A member 1)
- DAB2 (DAB adaptor protein 2)
- DCN (decorin)
- DPT (dermatopontin)
- DYSF (dysferlin)
- ECSCR (endothelial cell surface expressed chemotaxis and apoptosis regulator)
- ENG (endoglin)
- ERG (ETS transcription factor ERG)
- F13A1 (coagulation factor XIII A chain)
- FCER1G (Fc epsilon receptor Ig)
- FCGRT (Fc gamma receptor and transporter)
- FES (FES proto-oncogene, tyrosine kinase)
- FGD5 (FYVE, RhoGEF and PH domain containing 5)
- FGL2 (fibrinogen like 2)
- FLI1 (Fli-1 proto-oncogene, ETS transcription factor)
- FOLR2 (folate receptor beta)
- FPR3 (formyl peptide receptor 3)
- GGT5 (gamma-glutamyltransferase 5)
- GIMAP6 (GTPase, IMAP family member 6)
- GIMAP8 (GTPase, IMAP family member 8)
- GJA4 (gap junction protein alpha 4)
- GSN (gelsolin)
- HGF (hepatocyte growth factor)
- HLX (H2.0 like homeobox)
- HTRA3 (HtrA serine peptidase 3)
- IGFBP7 (insulin like growth factor binding protein 7)
- IL1R1 (interleukin 1 receptor type 1)
- IRAK3 (interleukin 1 receptor associated kinase 3)
- LILRB5 (leukocyte immunoglobulin like receptor B5)
- LRRC32 (leucine rich repeat containing 32)
- LYVE1 (lymphatic vessel endothelial hyaluronan receptor 1)
- MPEG1 (macrophage expressed 1)
- MRC1 (mannose receptor C-type 1)
- MS4A4A (membrane spanning 4-domains A4A)
- MS4A6A (membrane spanning 4-domains A6A)
- MYCT1 (MYC target 1)
- NOTCH4 (notch receptor 4)
- PECAM1 (platelet and endothelial cell adhesion molecule 1)
- PLVAP (plasmalemma vesicle associated protein)
- PODN (podocan)
- PTGS1 (prostaglandin-endoperoxide synthase 1)
- RNASE1 (ribonuclease A family member 1, pancreatic)
- ROBO4 (roundabout guidance receptor 4)
- SCARF1 (scavenger receptor class F member 1)
- SELP (selectin P)
- SERPING1 (serpin family G member 1)
- SHE (Src homology 2 domain containing E)
- SIGLEC1 (sialic acid binding Ig like lectin 1)
- SLAMF8 (SLAM family member 8)
- SLC40A1 (solute carrier family 40 member 1)
- STAB1 (stabilin 1)
- TEK (TEK receptor tyrosine kinase)
- TFEC (transcription factor EC)
- TGFBR2 (transforming growth factor beta receptor 2)
- THBD (thrombomodulin)
- TIE1 (tyrosine kinase with immunoglobulin like and EGF like domains 1)
- TLR4 (toll like receptor 4)
- TMEM176A (transmembrane protein 176A)
- TMEM176B (transmembrane protein 176B)
- TNS1 (tensin 1)
- TPSAB1 (tryptase alpha/beta 1)
- TPSB2 (tryptase beta 2)
- TYROBP (transmembrane immune signaling adaptor TYROBP)
- UBA7 (ubiquitin like modifier activating enzyme 7)
- VSIG4 (V-set and immunoglobulin domain containing 4)
- VWF (von Willebrand factor)
- XPNPEP2 (X-prolyl aminopeptidase 2)
- ZNF366 (zinc finger protein 366)
